Organism: Homo sapiens
Source: DrugCentral

Targets (9):
- KCNK3 (potassium two pore domain channel subfamily K member 3): pIC50 4.28; ion channel
- SCN10A (sodium voltage-gated channel alpha subunit 10): blocker; mechanism of action; ion channel
- SCN1A (sodium voltage-gated channel alpha subunit 1): blocker; mechanism of action; ion channel
- SCN2A (sodium voltage-gated channel alpha subunit 2): blocker; mechanism of action; ion channel
- SCN3A (sodium voltage-gated channel alpha subunit 3): blocker; mechanism of action; ion channel
- SCN4A (sodium voltage-gated channel alpha subunit 4): blocker; mechanism of action; ion channel
- SCN5A (sodium voltage-gated channel alpha subunit 5): blocker; mechanism of action; pIC50 4.56; ion channel
- SCN8A (sodium voltage-gated channel alpha subunit 8): blocker; mechanism of action; ion channel
- SCN9A (sodium voltage-gated channel alpha subunit 9): blocker; mechanism of action; ion channel

Compound: ropivacaine
